Sporadic Parkinson disease
Homo sapiens, Enrichr library DisGeNET

Set type: genes associated with a disease
Resource: https://www.disgenet.org

Genes (9):
- SNCA (synuclein alpha)
- TMEM230 (transmembrane protein 230)
- LRRK2 (leucine rich repeat kinase 2)
- PRKN (parkin RBR E3 ubiquitin protein ligase)
- TLR2 (toll like receptor 2)
- FBXO41 (F-box protein 41)
- VDR (vitamin D receptor)
- ATG12 (autophagy related 12)
- ATG16L1 (autophagy related 16 like 1)
